Organism: Homo sapiens
Source: Harmonizome dataset GeneRIF Biological Term Annotations
Set type: biological term
Association: gene-biological term associations from literature-supported statements describing functions of genes
Measurement: association by literature curation

Genes (14):
- MIR335 (microRNA 335)
- MIF (macrophage migration inhibitory factor)
- MMP13 (matrix metallopeptidase 13)
- OLR1 (oxidized low density lipoprotein receptor 1)
- F13B (coagulation factor XIII B chain)
- FOLH1 (folate hydrolase 1)
- F13A1 (coagulation factor XIII A chain)
- NRG1 (neuregulin 1)
- PDLIM7 (PDZ and LIM domain 7)
- CCN2 (cellular communication network factor 2)
- MMP3 (matrix metallopeptidase 3)
- DLL4 (delta like canonical Notch ligand 4)
- CXCL3 (C-X-C motif chemokine ligand 3)
- USP6 (ubiquitin specific peptidase 6)

Set: reparative
